positive regulation of mitochondrial calcium ion concentration
Drosophila melanogaster, Gene Ontology annotations

Any process that increases the concentration of calcium ions in mitochondria.

Identifier: GO:0051561
Synonyms: elevation of calcium ion concentration in mitochondria; elevation of calcium ion concentration in mitochondrion; elevation of mitochondrial calcium ion concentration; mitochondrial calcium ion concentration elevation
Parent terms: is a mitochondrial calcium ion homeostasis
Aspect: biological process
Evidence codes: ISS sequence or structural similarity

Genes annotated directly (1):
- MICU1 (Mitochondrial calcium uptake 1): involved in, ISS
